detoxification of copper ion
Bos taurus, Gene Ontology annotations

Any process that reduces or removes the toxicity of copper ion. These include transport of copper away from sensitive areas and to compartments or complexes whose purpose is sequestration of copper ion.

Identifier: GO:0010273
Parent terms: is a detoxification of inorganic compound; part of stress response to copper ion
Child terms with annotated genes: cellular detoxification of copper ion (1)
Aspect: biological process
Evidence codes: IBA biological aspect of ancestor; IEA electronic annotation; ISS sequence or structural similarity

Genes annotated directly (1):
- PARK7 (Parkinsonism associated deglycase): involved in, ISS; IEA

Genes annotated directly: involved in, IBA (9):
- ATP7B (ATPase copper transporting beta)
- LOC101907769 (metallothionein-1A-like)
- LOC613358 (metallothionein 1E)
- MT1A (metallothionein-1A)
- MT2A (metallothionein 2A)
- MT3 (metallothionein 3)
- MTNR1A (melatonin receptor 1A)
- P55942
- P55943
